Organism: Homo sapiens
Source: Enrichr library BioPlex 2017
Set type: proteins that physically interact with the named protein or belong to its complex
Resource: http://bioplex.hms.harvard.edu/

Genes (15):
- AHCYL2 (adenosylhomocysteinase like 2)
- TULP3 (TUB like protein 3)
- EAF1 (ELL associated factor 1)
- HIF1AN (hypoxia inducible factor 1 subunit alpha inhibitor)
- PIP4K2A (phosphatidylinositol-5-phosphate 4-kinase type 2 alpha)
- ZRANB2 (zinc finger RANBP2-type containing 2)
- ARHGAP22 (Rho GTPase activating protein 22)
- GPBP1L1 (GC-rich promoter binding protein 1 like 1)
- SUN2 (Sad1 and UNC84 domain containing 2)
- SPRY4 (sprouty RTK signaling antagonist 4)
- NEMP1 (nuclear envelope integral membrane protein 1)
- PRICKLE3 (prickle planar cell polarity protein 3)
- LZTS2 (leucine zipper tumor suppressor 2)
- ZNF428 (zinc finger protein 428)
- ARL6IP4 (ARF like GTPase 6 interacting protein 4)

Set: PIP4K2B
